Organism: Homo sapiens
Source: Enrichr library Rare Diseases GeneRIF ARCHS4 Predictions
Set type: genes associated with a disease
Resource: https://www.ncbi.nlm.nih.gov/gene/about-generif

Genes (200):
ADAR, ADGRE5, AKNA, ANXA6, ARAP1, ARHGAP30, ARHGAP35, ARHGAP4, ARHGAP45, ARHGEF1, ARHGEF11, ARHGEF18, ARHGEF2, ARID1A, ARL4C, ARRB2, ATP8B2, ATXN1L, ATXN7L3, BAZ2A, BCL9L, BRD1, BRD2, CARMIL2, CBL,
CCDC88B, CCDC88C, CDC42SE1, CDKN1B, CHD3, CIC, CLDN6, CNN2, CNOT3, CORO1A, CPSF7, CREBBP, CRTC2, CSK, CSNK1G2, CYFIP2, CYTH1, CYTH4, DCAF15, DDX17, DENND1C, DENND5A, DGKZ, DIDO1, DOCK10,
EP400, ETS1, EVL, FAM168A, FAM53B, FBRS, FBXL14, FBXL19, FGD3, FMNL1, FNBP1, GATAD2A, GMIP, GNAI2, GRK2, GRK6, GTPBP1, HCFC1, HECTD4, HIVEP2, HLA-B, HNRNPUL1, HTT, HUWE1, IKZF1,
IL17RA, IL7R, INPP4A, IQSEC1, ITGAL, ITGAX, ITPKB, KAT6A, KDM2A, KDM2B, KDM3B, KDM4B, KDM5C, KDM6B, KIF21B, KLF13, KLF2, KMT2B, LDLRAD4, LENG8, LILRB3, LRCH4, MACF1, MAML1, MARK2,
MED13L, MGRN1, MLLT6, MMP25, MOB3A, MSL1, MYO1F, MYO9B, NBEAL2, NDOR1, NDST2, NFAM1, NLRC5, NLRP1, NOTCH1, NOTCH2, NSD1, PACS1, PBX2, PCNX1, PHF12, PHF21A, PIK3CD, PIK3R5, PIP5K1C,
PKD1P1, PLCB2, POLR2A, PPM1M, PPP1R18, PPP1R9B, PREX1, PRMT2IP, PRR12, PRRC2A, PRRC2B, PTPRS, RAPGEF1, RARA, RASA3, RASAL3, RASGRP2, RASSF2, RASSF5, RERE, REXO1, RIN3, RNF166, RNF44, RP11-206L10.2,
RP11-958N24.1, SBF1, SBNO2, SEPTIN9, SETD1B, SF1, SH3BP1, SIK3, SKI, SLC12A6, SLC12A9, SLC44A2, SLC6A6, SMAP2, SMCR8, SMG1, SP1, SPOCK2, SPTAN1, SRCAP, SRRM2, SSH2, SUN2, SYNGAP1, TATDN2,
TBC1D2B, TCF20, TET3, TFE3, TGFB1, TLE3, TMC8, TNKS2, TRAPPC10, TRAPPC14, TRRAP, UBTF, VSIR, WAS, WDR82, WIPF1, WNK1, XPO6, YLPM1, ZAP70, ZC3H7B, ZDHHC18, ZMIZ2, ZNF592, ZNF865

Gene list: Cleidocranial dysplasia
